Organism: Homo sapiens
Source: Harmonizome dataset Allen Brain Atlas Adult Human Brain Tissue Gene Expression Profiles
Set type: tissue
Association: gene-tissue associations by differential expression of gene across tissues
Measurement: gene expression by microarray

High expression (1640):
CA3, KRT39, AOC2, SFXN3, ADAR, SLC2A11, SLC9A8, PHETA1, LOC338667, PLK5, LOC100128239, TAS2R10, SLC38A7, CLEC11A, CHAD, KIAA0087, UGT2B15, CKMT1A, STARD5, SLC29A2, ITGA2B, PANX2, ATG4D, SLC13A2, ASPSCR1,
ALDH3B2, SETD6, UBE2C, DBP, LIMA1, LOC729732, KRT19, PLVAP, COL11A2, SRPK3, RHOF, NOA1, GGA1, EYA3, NT5C1A, WIPI1, FNDC5, ZIM2, SLC25A42, BMS1P4, CENATAC, KIAA0319L, ELP6, LIG1, KLF13,
GPRC5D, FAM25C, G6PD, DVL3, LOC391322, FUT1, LOC100132261, SHMT1, NAIF1, RTEL1, CTAG1B, MIDEAS, CARD19, CA9, SPACA6, NPAS4, SFI1, OPLAH, COL27A1, DDHD1, LOC649305, MAP3K9, SNHG1, RPL13P5, GJB5,
GGT7, EML3, RFC3, KRT31, ST20-AS1, BARHL1, ATP4A, MAP3K14, SULT1A1, HAUS5, DECR2, VN1R2, MOGS, GLYATL1P4, TNFRSF18, TFAP2E, RPL7A, P3H4, CYC1, RHBG, KDF1, PRR3, LOC100128361, SLC44A3, MOGAT3,
MADCAM1, SLC25A6, MMP24, RHOD, KRTAP10-1, ORAI2, XXYLT1, AMHR2, SLC37A4, ATP6V1G2, TPCN1, LEFTY1, TREX2, ASB3, CLCN2, LOC730183, TLR9, SPATA31G1, INTS15, THAP7, BMF, SNHG29, OR2T27, MVB12A, VARS2,
TOR2A, MOV10L1, MRPS34, MAP3K3, CCDC12, HCAR3, HR, MIF4GD, BCL9L, FANCI, ITFG2, FCRL6, HNRNPUL1, RXRB, SPTBN5, SMARCD2, TMPRSS12, CNOT3, HEATR4, SORL1, TMEM229B, SNHG15, OR2Y1, H2AC4, ZDHHC8BP,
AKAP1, XKR6, TMED4, SETD1B, SIRT7, IPO9, ALOXE3, ATF6B, GFOD3P, PRSS50, NPIPB5, NPIPB8, EPG5, RACK1, LINC00921, SULT1A4, ABCA7, SNAPC4, GBGT1, COL6A1, LINC01001, TBC1D3P5, TMEM145, TAS2R14, MANBA,
CNNM3, ASMTL, IDUA, TMEM51, OBSL1, CTNNBIP1, ZDHHC11, PC, ZNF835, COL7A1, DIPK1B, GATA4, KANSL2, OSGIN1, DND1P1, SP9, GON4L, IFRD2, SF3A2, LRWD1, HSF4, MAP2K3, NR0B2, METTL17, PNPLA2,
FAM131C, ZNF772, ZNF546, GBA2, ARSG, CLSTN3, GRINA, LRIT1, PCOLCE, MIGA2, POFUT1, CPSF1, ASGR1, SLC25A4, OR13A1, PROCA1, TBX21, ARRB2, SNX15, COLEC11, PARL, LOC100129478, METTL25B, SQSTM1, NR1D1,
ERG28, FADS6, SOX15, CATSPER2P1, PORCN, PLEKHH3, WRNIP1, ZNF692, CD14, GRM4, COQ6, B4GALNT2, BNIPL, CENPVL1, TTTY6B, RMDN3, CLCNKB, SESN2, SIGLEC7, BTNL2, GNA11, SLC9A5, CNPPD1, STX10, DHX16,
JUP, EPPK1, KRT24, HAUS8, MBD6, MROH1, ADAMTS13, KLHL17, LOC346329, PPIEL, NFRKB, OTUD1, NUP188, GPR68, REPIN1, C8orf58, SIRAL2, OVCA2, ZBTB6, NDST2, KDM6B, RPL18AP3, PAPPA2, WDR83, PPP4C,
LAMA5, PRADC1, P4HA3, GRM6, ABCB9, C19orf48P, CIC, ITPRIPL1, KCNK9, TAFAZZIN, AAMP, MTA1, REC8, NXPH4, SMARCB1, DKFZp434L192, RPS19BP1, UBAC1, INAFM1, LOC643630, FLJ16124, HNRNPA1P35, HES7, PRR14, ZNF506,
PKN1, HCAR2, RANBP3, SPPL2B, CCNP, WHR1, LOC729317, RSAD1, ACAD9, CYGB, ZBTB5, TRIM17, EXOSC10, BRF1, EHMT2, APOBR, KASH5, DCAF8L1, KRT33B, PAXX, ZNF787, KCTD5, MAU2, TENT5B, CCDC28B,
XRCC1, TNK1, INHA, TNFRSF25, GRAMD1A, BRAT1, ABHD17A, RNASEH2A, PER1, TRIM46, USF1, APEX1, GGT6, CLUH, NFIC, DELE1, VIL1, FASTK, CCDC116, SLC26A6, PPARGC1B, KRTAP19-7, UPK3B, PTGES2, HSD11B2,
ECI1, AJUBA, FPGS, TRIM11, CES2, ZNF576, NADK, UNC45A, TRABD, SSPOP, PRECSIT, ACCS, TTC31, DPM3, PHF19, HLA-L, ING4, PIAS3, NPFFR1, FAM30A, FXR2, KDM4B, GP6, LINC00482, LPCAT4,
NOP53, TAF1C, SF3A3, CA4, DHX29, ZNF446, PPP6R2, TRPV1, CCDC97, ERICH1, IDI2, POLR1H, GLIS1, NYAP1, NOL12, AFMID, B3GNT3, DHDDS, FDXR, STAT2, FTSJ1, TNRC18, LOC401357, BANP, ITGB1BP2,
DDX55, GFRA4, RPS6KA1, TOE1, AP5Z1, CDK5RAP3, PYGB, KRTAP20-2, RGS11, SHARPIN, KCNV2, SMAD7, CLPP, NRROS, H2BC18, MYO18A, CES3, IGSF9B, PPOX, NR2C2AP, ZP2, RNF31, TYK2, SCAP, CDON,
UAP1, MSRA, ENO3, INO80E, DTX3, ZFAS1, SCRN2, MEN1, ZDHHC18, WNK2, ALKBH7, LRRC26, ZNF322, ATXN2L, SLC52A2, MRPL43, DPEP1, ARID3A, DND1, FH, TAB1, CHD8, SLC4A11, INTS4P2, PRRT4,
ATP6V0E2, TMED9, SMARCC2, PAX2, ATG2A, RBP5, C1orf220, ABHD17AP3, CICP26, WDR25, SLC38A10, PPP2R1A, TMEM222, PHRF1, COG7, IGLL3P, PARP16, TBC1D31, STAG3L1, DNMT1, LYPLA1, MDGA1, IGF2BP1, PAX7, LINC01000,
ATXN2, MUC5AC, SLC36A3, LILRB5, KCNK3, BDKRB2, MAP3K6, SSNA1, NGDN, GATAD2B, GRIN2C, SEMA3D, GANAB, GPR162, SCNN1G, CSNK2B, TRAF2, POPDC2, LOC100287869, ARFRP1, DNAJC7, JAGN1, TNFRSF6B, ETHE1, POTEKP,
FAT2, LINC01341, GALK1, WDFY3, C16orf86, MCRIP2, FHOD1, DNAJB12, AARS2, SSC5D, SPNS1, PGM1, LMF2, BST1, LOC442572, PRND, MUTYH, UTP23, LARP1BP1, DROSHA, HPX-2, ZNF48, VIPAS39, TTTY14, DLK2,
COQ10A, ORC3, KCTD11, MARCHF9, RGN, RSPO1, PREB, LCN9, PDLIM2, LBX1, FAM167B, DPH7, ODF2, ZNF524, SLC16A13, TCF25, IRF2BP1, SEC61A1, DTX1, WDR59, PSAP, AFG3L1P, ZNF814, ACTRT2, IKBKG,
BAHCC1, GJA5, STK11, ACBD6, SPEN-AS1, GOLGA2P5, CIART, BDH1, FOXA3, C10orf95, ARHGAP9, MOSPD3, PTPRCAP, CKMT1B, KIRREL3-AS3, KLC3, GPR146, SAMD1, NFATC2IP, PDZD7, NPIPB4, SNRPA, C1orf35, ADCY4, TOB2P1,
IGFALS, OR9Q1, E4F1, KRABD3, RNPEPL1, NUDT16L1, DOP1B, SEMA6C, RHBDL1, SPDYA, ILF2, PER3, CHRD, WDR90, TIGD5, ROGDI, ZNRF3, CDK16, HIGD2A, SLC41A3, CCHCR1, SELENOO, OR1F1, MED22, TEPSIN,
NRBP1, DMPK, HSFX1, XPC, CNTROB, NPRL2, TPRN, FBXW12, CDK11A, ZNF16, LOC100288367, TAT, OR2T5, DEFB115, NT5C, NSUN5P2, WASH2P, ORM2, CHRNA9, WDR62, SZT2, ATAD3A, CPB1, GMEB1, HGS,
PRSS30P, GARNL3, GPR35, LY6S-AS1, BIRC5, ALS2CL, OCEL1, RPP21, ZNF333, PPAN-P2RY11, PMF1, ATP23, ARMS2, ALKBH4, COL21A1, ANKRD53, BAK1, HOXA11, SNHG12, BUD13, AVIL, GTPBP2, HECTD3, LOC202181, SLC25A5P1,
HID1, HLA-DPB2, FANCG, FAM209B, MEGF6, NFKB1, LOC440311, ABCG4, THAP3, CDC42EP5, COG4, REV3L, IFFO1, TAOK2, ADRM1, CIZ1, LIN37, TNFSF9, NEURL2, VRTN, GALNT4, CLEC4G, PIP5K1C, ADAMTS2, RUSC2,
SNORA70, KDM5D, THEM6, GADD45G, OR51G2, RPS9, PRMT1, FBXL12, TUBB4A, CBY3, ANKRD39, APBB3, SIN3A, RDH13, PDE9A, YRDC, ZAP70, RETREG3, CUTALP, SP6, RHOT2, EIF3G, GPT, NTN5, BDKRB1,
ORC4, SDR39U1, CA8, NPSA, MAGEA5P, CHKB, SYNGR1, STEAP3, THAP11, COLQ, OSGEP, SUPV3L1, EIF3LP3, SLC9A1, ZNF142, STARD3, VPS35L, ELOB, LRRC45, MED24, NFYC, CHTF18, PRPF6, SAMD14, PCK2,
SCRIB, SDHAF1, ZNF322P1, ICMT-DT, TSPAN4, NDUFB11, CCER2, ACY1, NCOA1, MAN2C1, ZNF219, ZNF335, LOC100132356, LINC00938, AMBP, HBBP1, BICD1, SNCB, TEX13B, FEN1, LOC644083, EFCC1, LIN28A, IDI1, PHOSPHO1,
PCBP3, IL11RA, KTI12, LZTS3, ZNF629, SIDT1, CUL7, ORAI3, HNRNPA1P33, RAB24, RPUSD3, ZNF687, CKB, ZNF414, DCPS, QTRT1, PDK2, CRYBG2, GRB7, SRRM3, LAS1L, SYP, UGCG, PDRG1, OR8B12,
PEX11G, DCTPP1, MSRB1, SLC22A14, MLX, LY6G5B, CCDC51, GNG13, ITGA8, RDH5, MAN2A2, SURF2, B3GAT3, TMEM61, TLCD3B, SPTB, CENPV, FAM13A-AS1, H1-0, SNRNP35, COQ5, PHKG2, NEK8, FRG2C, AKT1,
SLC39A13, CCDC57, DND1P2, MORC2-AS1, CAMKK2, OR13C8, POLR1G, TMEM80, ARFIP2, HPDL, COX8A, RSRC1, TOP3A, MGAT1, CDK2AP2, OR2A12, BGLAP, ATP2A3, HINFP, CASP16P, CCNB1IP1, EMC9, MBD3, SLC36A1, SIAH2,
ZNF876P, MTMR14, ZBTB47, LRRC24, IGFBP4, ACTL9, MOSMO, COQ9, DPP9, SPRY3, ETV2, AP1B1, GUCY2F, NGFR, C1QTNF2, TUBA3C, MEGF11, LRRC37A4P, SNRNP40, PRRG2, VPS4A, PPP2R5B, OR4X1, CXCR5, WFDC10A,
USP2, STK11IP, DCP1A, SGF29, TINAGL1, DMAP1, IL36R, DGAT1, PMS2P4, TXN2, POLD1, ZNF324, GALE, SGCA, ESPNL, PEX1, ZG16B, FASTKD3, KCNK12, DDX51, SLX1A, CALML6, LOC340085, SFSWAP, OXA1L,
ATPAF2, NRM, METTL4, NSUN5, RASIP1, ARAF, SH3BP5, NSMCE4A, LCE1F, ATG4A, LEO1, CCDC102B, RPL27, TRMU, LOC441722, TMIGD2, SUGT1P4-STRA6LP-CCDC180, RPL36AL, IK, RASGEF1C, B4GALNT4, IBA57, LAMTOR5, TRIM74, SPATA20,
CTSA, BBC3, SDHAP1, NUBP2, BCAR1, PARD6A, LINC01556, MAPK7, IRF3, TELO2, MLLT6, TSC22D3, WDR97, HYI, PPIL2, EDEM2, FAM222A-AS1, CCDC110, C20orf181, SEC22B, SART1, LOC653602, PVT1, METTL22, POU2F3,
RAB26, NFX1, NOMO2, LHX1, ABHD2, MTA2, MICALL2, DGCR8, HLA-A, ALOX12B, TAS2R9, UTP6, IGLL1, EIF2B1, GAK, HEXD, HSD17B14, PIGO, NHLRC4, SH2B1, POLG, FIZ1, PCBP1, B4GALT3, ALDOC,
RPS4Y1, CPSF4, DNAJC4, PPRC1, JAK3, TUBGCP6, UBE2L6, NTHL1, SCP2D1-AS1, SOX12, TSPAN32, CHD4, VGLL2, CHRNA6, CIAO3, IL15, LINC00619, SNHG11, PLA2G6, SLC12A9, CENPT, SETD1A, COMMD5, TMEM205, STX5,
OR5B21, TMEM18, EGFL8, GDI2, KMT2B, PHB2, HDAC7, ZFAND2B, BOC, TAF15, GEMIN7, ZNF747, CMTM7, SLC22A31, TGM1, PFKM, DHPS, PGLYRP2, EXOSC4, PTH2, METTL23, UNCX, GIGYF1, KCTD2, ZNF821,
CELA1, THPO, C1orf159, PRR15L, GPSM1, POLRMT, TMEM63C, GLRX, EGF, ZP3, JTB, IARS1, TAF6L, SSU72L6, ADAM11, CGN, THRSP, PRICKLE3, RPL8, FAAP20, PRMT6, CXXC5, VDAC3, SORBS3, SNX29P2,
HECTD1, TULP2, KCTD14, IKBKB, PATJ, CT47B1, SCRT1, ZNF841, DUOXA2, SBNO2, FASN, MCM4, WWC3, RABL6, CREB3L4, PINX1, YIPF2, CLUHP3, AGAP4, TRAPPC14, TCEA2, PPP1R3F, ORC2, PSMC1P9, C4BPB,
LOC100287825, NFKBID, NOC2L, NEIL1, ZBTB22, PLCXD1, TTTY4B, TUB, GPI, MEIOB, INTS11, PVRIG, SART3, PGAM2, CSKMT, IGLON5, SEC24A, ANP32A-IT1, KLHL26, CKS1B, EEF2, HDGFL2, PRRT1, LZTR1, COL8A2,
KLHL8, CLN3, RPS3A, LGALS13, LMBR1L, TTC13, GORASP1, E2F2, ZSWIM9, ANO8, MAPK8IP2, ZNF500, TRPC4AP, ADPRS, CACNA1A, RBMX, RPL13AP6, CCDC154, COL4A2, UTS2R, VWC2, SF3B2, TBC1D3, TLL1, SLC7A5P2,
PIAS1, EIF3L, UBTF, KCNAB3, MMP11, ETFDH, NT5M, TMEM62, KLF1, CCM2L, NINL, TEF, SLC49A3, PLCH2, APOL5, UNC50, TCF23, C1QTNF12, LOC100130811, UPP2, PDSS1, SEMA4G, FAU, ZNF609, MPIG6B,
DSN1, CAD, DTX2P1-UPK3BP1-PMS2P11, CDH24, APBB1, HARS2, EPS8L2, DUS3L, CCS, PRR4, SNRPN, SLC22A20P, EEF1A2, AKT2, MAGEA2, OR4P4, KHNYN, KRT8, DAND5, ZC3H4, TMCO2, DPF3, FRMD8, ZW10, AFAP1,
SEZ6, SRD5A2, RAD51AP2, TCN1, IER2, LRSAM1, KIAA2013, WASH3P, SPRR1A, ANAPC2, MACROD1, INTS10, INTS4P1, BMS1P20, SLC26A1, STARD7-AS1, NME4, CELA2B, COMMD2, CTDP1, RPL10L, CEP131, PPA1, GPR173, ADAMTS7,
LARP4B, FAM3D, FCHSD1, INO80C, EIF2A, TRMT10B, TMEM94, RABGGTA, SNHG8, LATS2, IL11, EPOR, OGFOD2, LMAN2, BAG6, CBLC, FAM131B, NPEPL1, NUP214, PGS1, ZNF584, CTBS, PAX6, LEFTY2, CYP4B1,
ILF3-DT, IGF2BP2, ELK3, H2AB2, LOC100130285, QARS, TXNL4B, HOGA1, F7, SLC41A1, NAA60, P3H3, CCNE1, SULT1A3, CDH15, TRAPPC3, TNIP3, FLII, CTRC, SBK1, MYO1C, PDE4A, INSL3, ZNF557, LCN6,
ADARB1, AGXT, THOC5, SLC1A6, ARHGEF19, MAD2L1BP, WDR18, REPS1, HROB, MMP21, ZNF57, HOOK2, LOC729458, SMIM1, DNPEP, AMT, GLIDR, ARHGEF2, PGM2, NSFP1, BAHD1, LOC199882, TYSND1, KRTAP4-2, KRTAP10-3,
NUCB1, MRPS31, ACP2, TMX2, MST1, SPDYE2, HSD3B7, ERAL1, C11orf52, MYL7, STH, AXIN2, CBFA2T3, MSTO1, CYB561D2, CROCC, HSD17B1, OR52R1, ERP29, XPO5, LYPLA2, LINC00029, ATF4, KDM5C, CYP2A13,
ASB9, SCARF1, GDF15, DISP2, ELP5, LOC643085, EPRS1, MGAT4B, CACNB3, MST1P2, FAM90A12, SH3BP1, MYCBPAP, TEFM, PPWD1, RLN3, RAF1, DCXR, AMH, RNU12-2P, CELSR3, MIB2, DPPA5, KLF9, NAALADL1,
ATN1, PROCR, TAF1L, LIM2, RXFP3, LYZL6, COA1, ATP1A1, VPS45, RRP9, NR2F6, PIGB, MYH14, CIAO2B, COPZ1, GFI1B, FIGNL2, AP1S3, INTS3, KLHL22, APC2, KRTAP4-5, PTCH2, TMEM214, LINC00265,
GPRC5C, MMP23A, CSNK1E, NUPR2, MC1R, SAT2, WDR73, EIF3D, UNG, COMMD4, SRCAP, MAP3K4, PPP1R13L, HEATR6, CLASRP, ABCA4, ACP4, CCT7, SLC13A4, PRAG1, AMY1B, PGM5-AS1, TSPO2, POLR2F, CTRL,
SPTBN2, CCDC120, AFF3, LOC100287590, UNC5B, KMT5C, FANCA, ZNF252P-AS1, ZNF77, VWCE, CTBP2, CITED2, SLC25A11, ARID3C, NSMAF, RPL10P1, AGAP2-AS1, RPL10, DEFB121, ADAMTS7P3, SNF8, ZNF536, CHST4, ZNF689, CRHR1,
ZNF513, LETMD1, UNK, DDOST, NFATC3, RINL, BRD4, TONSL, PPM1G, IL17RC, MICU1, CDAN1, ZFTRAF1, TEKT4, ARRDC1-AS1, UBXN1, MCM2, MAGEA12, GTF3C1, LTA4H, LINC00475, DNAJB13, ISM2, TOB2, MAGEC2,
TMEM116, KIAA1614, NAT8B, ATP8B4, FBXW10B, BEST3, FBXL8, LOC100130987, CCDC61, CDIPT, KRI1, SH2D3C, HIF1AN, CFAP74, SCNN1D, SPTBN4, UBR4, LINC00999, LOC401913, PMS2P9, CLK2P1, FMNL3, AK4, BRICD5, FLYWCH1,
ZNF347, MTR, MOB3C, MZF1, MCEE, SLC27A3, SLC1A5, CDK4, MMP15, AHDC1, TIMM22, NPR2, ATP13A1, MED25, HYAL1, ANKRD13D, MRPS24, ANKRD11, DOT1L, DEFB1, EWSR1, NRK, TNK2, OR2G6, NPDC1,
LOC100133299, CBLN3, INO80, MGRN1, PRR12, TBC1D10B, BAZ2A, RXYLT1, RRN3P2, VASH1, OR6N2, IRF2BPL, LOC100288570, ACRBP, NAAA, EEF2K, RPL6, RBFOX3, MYADML, SYNDIG1, NTMT1, PCSK7, SMDT1, PYCARD, CEP76,
INTS8, RPS6KA4, USP29, GFOD2, SEZ6L2, SPDYE1, CCNB2, DDX11L5, LINC02145, TMPRSS9, AJM1, LOC100129917, ZRANB1, SCT, LALBA, LMBRD1, FAHD2B, PRPF31, L3MBTL2, LAT, RBM10, FAM228A, NUP85, FBF1, LYNX1,
PQBP1, PGLS, INSL4, KHK, APOA5, TRIP10, QSOX2, MORN1, MEIS1, ESPN, PHOX2A, NSG1, TMEM151B, IRF7, KLC2, PRR35, POMGNT2, PIAS4, PIN4P1, NTRK3, LOC441204, PISD, RAD52, CLDN9, MEG3,
KHDC1L, COMMD3, PELP1, PLEKHG5, LINC01588, TMEM89, CADM3, RNF122, TMEM52, AMIGO1, AKR1A1, TMEM238, GATAD1, DHRS13, LRIG2, CTNNBL1, NKAIN1, MRPL10, TLX1NB, CDR2L, LLGL2, CUEDC2, GPATCH8, SPNS2, CCNJL,
BCKDHA, SH2D6, DCD, PITX3, DGCR5, RGL2, DYNLT2, PILRB, ATP5F1B, FOXN1, LCE2A, HMCN2, SCUBE2, UIMC1, MPG, LINC00926, RPH3AL, ZDHHC16, SARM1, NKTR, PCGF1, MLST8, TMEM209, ALKBH2, RPL13AP5,
FRAT2, NKIRAS2, CLMP, TREX1, PDE6G, ZNF668, MYC, NXPH3, STRC, TMEM223, PSMF1, P2RX4, LIN52, C1orf162, F2RL3, IP6K2, RFESD, C9orf50, ZNF630, HOMER3, PIGS, SLC35E4, RPS15, NOAZFP, GRIK5,
CCDC183, LINC00205, NYNRIN, SERPINF2, ZSCAN1, KRTAP9-2, OR1E2, RPL3, CDC34, LCE2C, ZNF266, GLYCTK, CLEC16A, ATP1A4, CD40, ARHGAP17, ST6GALNAC4, MIR9-3HG, KPTN, MCM3AP, PRPF8, CYAT1, NDST3, SIRT4, CEACAM19,
RMC1, TRIM52, SLC17A9, PRRC2A, AGL, ABCC8, GOLGA2P10, TRIM65, EFNA2, HNRNPA2B1, RBKS, VN1R1, NACA, HDAC8, LOC100288315

Gene set: X, left, paravermis
